Pathway: Regulation by c-FLIP
Species: Rattus norvegicus
Database: Reactome, Enrichment Map gene sets
Identifier: 10186297
Note: members projected from human orthologs

Genes (10):
Casp8 Cflar Fadd Fas Faslg Ripk1 Tnfrsf10b Tnfsf10 Tradd Traf2
